MP_ABNORMAL_BRAIN_EPENDYMA_MORPHOLOGY
Mus musculus, MSigDB 2026.2.Mm, Mammalian Phenotype Ontology

any structural anomaly of the cellular membrane that lines the brain ventricles

Exact source: MP:0010152

Members (37):
Rsph9, Hydin, Dnaaf2, Cetn2, Bicd2, Ulk4, Arl6, Lpo, Gmnc, Tmem67, Pdcd6ip, Zmynd10, Trip6, Cfap54, Odad3, Dll3, Ccdc39, Kif19a, Kif6, Cep55, Cfap70, Rfx4, Hoatz, Napa, Pfdn5,
Col18a1, Jhy, Ccdc88c, Ak9, Ccp110, E2f5, Cwh43, Dnaaf5, Rnd3, Mcidas, Bbs7, Foxj1
